# riboflavin transmembrane transporter activity

Organism: Xenopus tropicalis
Source: Gene Ontology annotations
Aspect: molecular function
Evidence codes: IBA biological aspect of ancestor; IEA electronic annotation

Enables the transfer of riboflavin from one side of a membrane to the other. Riboflavin (vitamin B2) is a water-soluble B-complex vitamin, converted in the cell to FMN and FAD, cofactors required for the function of flavoproteins.

Genes annotated directly (6):
- slc52a1 (solute carrier family 52 (riboflavin transporter), member 1): enables, IEA; IBA
- abcg2 (ATP binding cassette subfamily G member 2 (Junior blood group)): enables, IBA
- rtbdn (retbindin): enables, IBA
- LOC116411534 (solute carrier family 52, riboflavin transporter, member 3-B-like): enables, IEA; IBA
- slc52a3 (solute carrier family 52 (riboflavin transporter), member 3): enables, IEA; IBA
- rbp (riboflavin binding protein): enables, IBA

Identifier: GO:0032217
Parent terms: is a vitamin transmembrane transporter activity
